# ZNF564 (zinc finger protein 564)

Organism: Homo sapiens
Source: ChEA3 tissue library, heart
Content: genes co-expressed with the factor in samples of this tissue

Co-expressed genes (300):
SVOP, SPIRE2, UBE2L5, HEMGN, RPL5P27, CASP5, RPL14P3, RP11-291L22.9, PPIH, PIR, PER2, PCYOX1L, EXOC6, CLSPN, ACTMAP, DARS2, MAML3, BCAN, USP37, ABCB7, UBALD2, DCAF12, SHISA2, ALDH5A1, ALDH3B1,
SMC2, PROSER1, SPECC1L, PRR13, MMADHC, TAF10, FUT8, KDM2A, NPM1P33, RPS6KA3, ARFGAP1, NUP93, LIMD1, CRTC3, DNM1L, GSPT1, RPP14, AMD1, PUM2, POLR2J3, DMXL1, UHMK1, AMOTL1, BRD3, SRSF10,
DVL3, RBM25, H4C5, EPB41L3, LUC7L2, UAP1, HRC, NSD2, RBPMS, H1-4, MIGA1, RMND5A, ITPKB, USP34, RABGGTB, R3HDM2, RERE, KDM5B, WDR13, H2BC18, GNL3, CENPF, TVP23C, SAT1, NPM1P17,
TMEM107, TMOD1, NOP58, PHB2, TRIB2, RPL32, ERICH3, NPM1P14, C3orf62, RPL7A, CCPG1, EIF4A1, TAOK1, RPL17, RPSA, HBA2, HUWE1, HSPA8, SCAND3, NOP56, ATP5F1C, RPL9, INTS10, SIAE, USP9YP13,
VN1R104P, OR4C9P, OR5AK1P, UGT2B25P, OR4C10P, CRCT1, RP11-69A21.2, RPL13A, RP11-351O2.2, HINT3, LSP1P2, RP11-146D12.6, RP11-327I22.3, ATP5MC3, OR10R2, IGHJ2, BRWD1P2, HSD3BP2, OR10G2, KRASP1, RP13-461N9.2, OR56A7P, OFD1P5Y, RP11-51L5.3, RP11-735A19.2,
RP11-388E23.3, PRYP6, OR1P1, AC003958.1, KRT41P, POM121L4P, OR1D5, OR7E10P, RP11-481L19.2, MRPL35P1, CCNL1, HMGN2P24, RP11-576N17.2, RP1-72E17.2, OTOP3, RETNLB, KLK9, RP11-955H22.2, CWH43, LCE2C, OR5H7P, OR56A3, AC087499.9, RP11-215A19.2, RP13-52K8.1,
RP11-502M1.1, CH17-53B9.4, MRGPRX4, AC073135.4, RP11-360D2.1, RP11-23J9.3, VN1R34P, RP11-578C11.2, TTTY25P, CYP4F23P, OR7H2P, OR10J7P, OR4A46P, COX7BP1, UGT2B24P, OR13Z2P, TP53TG3GP, CALML5, TRBV11-1, RP11-748L13.7, RP11-331H13.1, RP11-588H23.5, CKS1BP6, RP11-472G23.3, RP11-106J23.1,
RP11-459O16.7, AC008694.3, FCF1P4, OR3A5P, VN1R37P, AC064853.3, XKRYP6, TMEM247, RPSAP65, OR1D3P, RP11-296I10.5, RPL4, RP11-59H1.1, RAC1P9, REREP1Y, RP11-569A2.2, UGT2B26P, CYP2G2P, ABCD1P4, U82670.9, OR2AT1P, RP11-10F11.2, ATP5MGP6, RP11-744D14.1, OR5K4,
TMPRSS11F, RP11-569D9.5, AC083855.5, CTD-2302A16.2, AC108059.2, OR4B1, CARS1P1, FGFR3P5, MICOS10P2, RP11-109G23.1, AC006335.6, RPL32P9, LCE1C, OR5J2, OR52P2P, AC131056.6, DEFT1P, CRYZP2, NCAPGP2, IGHV3-6, RPL23AP36, RP11-402L1.12, ATP5MGP5, AC171558.3, RP11-293F5.8,
KPLCE, LCE2B, OR10J5, RP11-143N13.4, RP11-642E20.5, DEFB4B, GAPDHP36, MTATP6P29, RBMY1HP, TULP3P1, OR5H6, OR56A1, SQSTM1, IL36A, RP11-107K17.2, AC006335.2, RP11-112J1.3, RP11-129G17.2, OR4A45P, RAET1M, RP11-495P10.4, RP11-424E7.6, RP11-218E15.1, RP11-350E12.6, CHCHD4P4,
RP4-736I12.1, BAGE5, CTC-429C10.7, RP11-425D10.1, RP11-459D20.1, RP11-72I2.1, RP11-788A1.1, IGLJ1, RP11-133N21.12, FAM166AP3, RP11-973N13.5, OR10J2P, TRAJ36, TAS2R62P, LCE1A, CTC-457E21.10, TRAJ18, ST13P14, FRG2DP, ACCSL, PRAMEF33, RP11-470B22.1, IGKJ3, FGF7P2, OR5AN2P,
RP11-368M16.6, POTEA, RP11-479G22.7, RP11-690C23.4, OR9I3P, OR10Q2P, OR5D3, RP11-459D22.1, OR4A2P, OR8A3P, TRMT112P5, PTGES3P5, SERPINB12, RP11-822E23.4, LARP7P2, RP5-849L7.1, AC009541.1, SCGB2A2, HMGN2P9, YWHAEP3, RP11-166N6.3, TRAV8-5, E2F4P1, RP11-548K12.8, AHCYP8
